Disease: Hemoptysis
Species: Rattus norvegicus
Database: Rat Genome Database disease ontology annotations
Description: Expectoration or spitting of blood originating from any part of the RESPIRATORY TRACT, usually from hemorrhage in the lung parenchyma (PULMONARY ALVEOLI) and the BRONCHIAL ARTERIES.
Identifier: DOID:9004139
Synonyms: Hemoptyses
Parent terms: is a lung disease; is a Respiratory Signs and Symptoms; is a Hemorrhage
Evidence codes: ISO sequence orthology

Genes annotated directly (1):
- Col4a1 (collagen type IV alpha 1 chain): ISO from ClinVar PMID:25741868
